Disease: cerebrooculofacioskeletal syndrome 2
Species: Xenopus tropicalis
Database: Alliance of Genome Resources disease annotations
Description: A cerebrooculofacioskeletal syndrome that has material basis in compound heterozygous mutation in the DNA repair gene XPD (ERCC2) on chromosome 19q13.
Identifier: DOID:0080912
Synonyms: COFS2
Parent terms: is a cerebrooculofacioskeletal syndrome; is a arthrogryposis multiplex congenita; is a intellectual disability; is a cataract; is a Craniofacial Abnormalities
Evidence codes: IEA electronic annotation

Associated genes (1):
- ercc2 (excision repair cross-complementation group 2): implicated via orthology, IEA based on ERCC2 (Hsa)
